# prothoracic segment anterior compartment

Organism: Drosophila melanogaster
Source: Alliance of Genome Resources curated wild-type expression

Any embryonic segment anterior compartment (FBbt:00111533) that is part of some prothoracic segment (FBbt:00000017).

Genes expressed here (1):
- T48 (Transcript 48): (embryonic stage 14, RNA in situ) PMID:1979146

Identifier: FBbt:00007632
Parent terms: is a embryonic segment anterior compartment; part of prothoracic segment; part of parasegment 3
